Organism: Homo sapiens
Source: DSigDB
Evidence: approved drug, PubChem bioassay activity

Targets (6):
- NFE2L2 (NFE2 like bZIP transcription factor 2): Ratio Potency (uM) 9.93148 uM; Potency 11.8823 uM; Ratio Potency (uM) 12.3472 uM; Potency 17.2289 uM
- CYP19A1 (cytochrome P450 family 19 subfamily A member 1): Potency 61.1306 uM
- HCRTR1 (hypocretin receptor 1)
- AHR (aryl hydrocarbon receptor): Potency 19.3312 uM
- TDP1 (tyrosyl-DNA phosphodiesterase 1): Potency 2.9093 uM; Potency 3.2643 uM; Potency 6.6838 uM; Potency 14.9631 uM
- AR (androgen receptor): Potency 48.5577 uM

Compound: nitrofurazone
